Organism: Homo sapiens
Source: DisGeNET, all sources
Class: Disease or Syndrome

Score 0.3 or more (4):
HMCN1, CFHR3, APOE, CFHR1

Score 0.1 to 0.3 (2):
- CRYBA1 (crystallin beta A1)
- VLDLR (very low density lipoprotein receptor)

Disease: Macular Degeneration, Age-Related, 1
UMLS: C1864205
